Organism: Homo sapiens
Source: ChIP-Atlas target genes
Method: ChIP-seq peaks within 5 kb of the transcription start site, averaged over public experiments; at most 1,000 genes are listed

Genes ranked by mean peak score (40):
MTRNR2L1, MAMDC2, MTRNR2L2, MSH3, DHFR, MTRNR2L8, WDR97, MAF1, TMEM259, DUX4, DEF6, MTRNR2L6, MTRNR2L9, MTRNR2L10, RGPD2, RGPD1, WDR74, COL23A1, HDAC2, EMILIN2, FRG2, OR2T1, LGR6, SIRT4, PARP2,
FRG2C, MED16, POLRMT, CRLF2, CCDC107, GSTA4, ISG15, AGRN, NGB, GTPBP6, EPN1, OPRL1, LKAAEAR1, LOC102724652, CRYAA

Factor: SNAPC4 (small nuclear RNA activating complex polypeptide 4)
